Disease: intellectual developmental disorder with ocular anomalies and distinctive facial features
Species: Drosophila melanogaster
Database: Alliance of Genome Resources disease annotations
Description: A syndromic intellectual disability that is characterized by global developmental delay, mildly impaired intellectual development, ophthalmologic anomalies, microcephaly or relative microcephaly, hearing loss, and characteristic facial features, and that has material basis in heterozygous mutation in the MTSS2 gene on chromosome 16q22.
Identifier: DOID:0081301
Synonyms: IDDOF; MTSS2-related neurodevelopmental disorder
Parent terms: is a autosomal dominant disease; is a syndromic intellectual disability; is a Facies; is a Eye Abnormalities
Evidence codes: IEA electronic annotation

Associated genes (1):
- mim (missing-in-metastasis): implicated, CEC (TI{CRIMIC.TG4.0}mim<CR70074-TG4.0>) PMID:36067766; CEC (Df(2R)Exel6051|TI{CRIMIC.TG4.0}mim<CR70074-TG4.0>) PMID:36067766; CEA (Df(2R)Exel6051|TI{CRIMIC.TG4.0}mim<CR70074-TG4.0>) PMID:36067766 | implicated via orthology, IEA based on MTSS2 (Hsa)
